Compound: granisetron
Species: Homo sapiens
Database: DSigDB
Evidence: approved drug, PubChem bioassay activity

Targets (5):
- KCNH2 (potassium voltage-gated channel subfamily H member 2): IC50 3.73 uM; IC50 3.80189 uM
- SLC47A1 (solute carrier family 47 member 1): IC50 5.0 uM
- SLC22A2 (solute carrier family 22 member 2): IC50 4.3 uM
- HTR3B (5-hydroxytryptamine receptor 3B): Kd 0.0002 uM
- HTR3A (5-hydroxytryptamine receptor 3A): Kd 0.0002 uM; Kd 0.00053 uM; Ki 0.00145 uM
